Organism: Homo sapiens
Source: Rat Genome Database disease ontology annotations
Evidence codes: EXP inferred from experiment; IAGP association of genotype and phenotype; ISS sequence or structural similarity

Genes annotated directly (1):
- FGFR2 (fibroblast growth factor receptor 2): EXP from CTD PMID:17449949; IAGP from ClinVar; IAGP from OMIM; 13 more

Disease: Beare-Stevenson cutis gyrata syndrome
A syndrome that is characterized by cutis gyrata, acanthosis nigricans and craniosynostosis, has material basis in heterozygous mutation in the FGFR2 gene on chromosome 10q26.
Identifier: DOID:0050660
Synonyms: Beare-Stevenson syndrome; BSTVS; cutis gyrata syndrome of Beare and Stevenson; cutis gyrata syndrome of Beare-Stevenson
Parent terms: is a autosomal dominant disease; is a syndrome; is a craniosynostosis; is a scalp dermatosis; is a acanthosis nigricans; is a Skin Abnormalities
